Organism: Caenorhabditis elegans
Source: WormEnrichr library Human Diseases from WormBase 2018
Set type: genes linked to a human disease

Genes (10):
ifa-1, ifb-1, ifd-1, mua-6, ifb-2, ifc-1, ifa-3, ifa-4, ifd-2, ifc-2

Gene set: myofibrillar myopathy 1(DOID:0080092)
